Organism: Homo sapiens
Source: Gene Ontology annotations
Aspect: molecular function
Evidence codes: NAS non-traceable author statement

Complexes and other annotated entities (4):
- Interferon lambda receptor-ligand complex, IFNL1 variant: enables, NAS PMID:30936491
- Interferon lambda receptor-ligand complex, IFNL2 variant: enables, NAS PMID:30936491
- Interferon lambda receptor-ligand complex, IFNL3 variant: enables, NAS PMID:30936491
- Interferon lambda receptor-ligand complex, IFNL4 variant: enables, NAS PMID:30936491

GO term: type III interferon receptor activity
Combining with a type III interferon and transmitting the signal from one side of the membrane to the other to initiate a change in cell activity. Interferon lambda is the only member of the type III interferon found so far.
Identifier: GO:0034348
Parent terms: is a interferon receptor activity
